phosphoglycerate transmembrane transporter activity
Arabidopsis thaliana, Gene Ontology annotations

Enables the transfer of phosphoglycerates from one side of a membrane to the other. Phosphoglycerates are important intermediates in glycolysis and 3-phosphoglycerate is a precursor in serine biosynthesis.

Identifier: GO:0015120
Parent terms: is a aldonate transmembrane transporter activity
Aspect: molecular function
Evidence codes: IBA biological aspect of ancestor; IDA direct assay; IEA electronic annotation

Genes annotated directly (7):
- APE2 (Glucose-6-phosphate/phosphate translocator-like protein): enables, IDA PMID:12472685; IEA
- CUE1 (Glucose-6-phosphate/phosphate translocator-like protein): enables, IDA PMID:14617097; IEA
- GPT2 (glucose-6-phosphate/phosphate translocator 2): enables, IDA PMID:15722468; IBA; IEA
- GPT1 (glucose 6-phosphate/phosphate translocator 1): enables, IDA PMID:15722468; IBA; IEA
- AT4G03950 (Nucleotide/sugar transporter family protein): enables, IBA
- AT5G17630 (Nucleotide/sugar transporter family protein): enables, IDA PMID:11842155; IBA; IEA
- PPT2 (phosphoenolpyruvate (pep)/phosphate translocator 2): enables, IDA PMID:14617097; IEA
